Bone Remodeling in Hyperthyroidism
Homo sapiens, Enrichr library Elsevier Pathway Collection

Set type: genes taking part in a curated pathway
Resource: http://www.transgene.ru/disease-pathways/

Genes (59):
NFATC1, NOG, TNFRSF11B, THRA, CSF1, PTHLH, GSK3B, IGF1, SRC, SMAD6, SMAD9, ACVR1, IHH, MMP13, ALPL, SMAD1, ITPR1, PRKCA, AKT1, RAF1, CREB1, LRP5, RAPGEF3, DLX5, LRP6,
VDR, CTNNB1, THRB, WNT4, RUNX2, IGFBP2, ESR1, AXIN1, TRAF6, MAPK1, DKK1, ADAMTS5, SP7, BMP2, BGLAP, IGF1R, GNAQ, MAP3K14, PDPK1, SOST, MAPK14, SMAD4, COL10A1, BMPR2, NFKBIA,
BMPR1A, SMAD5, GNAS, TNFRSF11A, DVL1, MAP2K2, TNFSF11, FRAT1, PTH1R
